Organism: Mus musculus
Source: miEAA, miRTarBase mature

microRNAs (3):
- mmu-miR-339-5p
- mmu-miR-3473c
- mmu-miR-653-5p

microRNA set: Ddo
